Organism: Xenopus tropicalis
Source: Alliance of Genome Resources disease annotations
Evidence codes: IEA electronic annotation

Associated genes (2):
- setd1a (SET domain containing 1A): implicated via orthology, IEA based on SETD1A (Hsa), Set1 (Dme)
- setd1b (SET domain containing 1B): implicated via orthology, IEA based on Set1 (Dme)

Disease: neurodevelopmental disorder with speech impairment and dysmorphic facies
A autosomal dominant intellectual developmental disorder characterized by developmental delay associated with mild to moderately impaired intellectual development or learning difficulties, behavioral or psychiatric abnormalities, and delayed speech and language acquisition that has material basis in heterozygous mutation in the SETD1A gene on chromosome 16p11.
Identifier: DOID:0070417
Synonyms: NEDSID
Parent terms: is a autosomal dominant intellectual developmental disorder; is a Facies; is a speech disorder
